Gene set: PMC4962446-13073 2016 333 MOESM1 ESM.docx-0-ABL1 ABL1
Species: Homo sapiens
Database: Enrichr library Rummagene kinases
Study: PMC4962446
Set type: gene sets mined from supplementary tables of open-access papers
Resource: https://rummagene.com/

Genes (29):
AKT1 AKT2 AKT3 ALK ALOX12B APC AR ARAF ARID1A ARID1B ARID2 ASXL1 ATM ATRX AURKA AURKB AXL B2M BAP1 BCL2 BCL2L1 BCL2L12 BCL6 BCOR BCORL1
BLM BMPR1A BRAF BRCA1
